Organism: Mus musculus
Source: miEAA, miRTarBase mature

microRNAs (8):
mmu-miR-1900 mmu-miR-1943-5p mmu-miR-1966-5p mmu-miR-3110-5p mmu-miR-337-3p mmu-miR-5125 mmu-miR-767 mmu-miR-770-5p

microRNA set: Ttc38
